# SUMO transferase activity (GO:0019789)

Organism: Drosophila melanogaster
Source: FlyEnrichr library GO Molecular Function 2018
Set type: genes annotated to a Gene Ontology molecular function

Genes (10):
- cerv (cervantes)
- lwr (lesswright)
- MAGE (MAGE)
- narya (narya)
- nenya (nenya)
- Nse1 (Non-SMC element 1)
- Nse4 (Non-SMC element 4)
- qjt (quijote)
- SMC5 (Structural maintenance of chromosomes 5)
- SMC6 (Structural maintenance of chromosomes 6)
